Organism: Saccharomyces cerevisiae S288C
Source: Gene Ontology annotations
Aspect: biological process
Evidence codes: IMP mutant phenotype

Genes annotated directly (3):
- TPS1 (alpha,alpha-trehalose-phosphate synthase (UDP-forming) TPS1): involved in, IMP PMID:25456447
- STF2 (ATPase-stabilizing factor family protein): involved in, IMP PMID:22442684
- NTH1 (alpha,alpha-trehalase NTH1): involved in, IMP PMID:25456447

GO term: cellular response to desiccation
Any process that results in a change in state or activity of a cell (in terms of movement, secretion, enzyme production, gene expression, etc.) as a result of a desiccation stimulus, extreme dryness resulting from the prolonged deprivation of water.
Identifier: GO:0071465
Parent terms: is a response to desiccation; is a cellular response to water deprivation
